actin filament organization
Mus musculus, miEAA, miRPathDB GO Biological process mature

microRNAs (2):
mmu-miR-142a-5p mmu-miR-186-5p
